Organism: Saccharomyces cerevisiae S288C
Source: Gene Ontology annotations
Aspect: molecular function
Evidence codes: IDA direct assay

Genes annotated directly (1):
- GDS1 (Gds1p): enables, IDA (occurs in nucleus) PMID:34694912

GO term: NuA4 histone acetyltransferase complex binding
Binding to a NuA4 histone acetyltransferase complex.
Identifier: GO:0062060
Parent terms: is a protein-containing complex binding
